# deubiquitinase activity

Organism: Dictyostelium discoideum
Source: Gene Ontology annotations
Aspect: molecular function
Evidence codes: IBA biological aspect of ancestor; IEA electronic annotation

An isopeptidase activity that cleaves ubiquitin from a target protein to which it is conjugated.

Genes annotated directly (2):
- DDB_G0282041 (hypothetical protein): enables, IBA
- usp7 (peptidase C19 family protein): enables, IEA

Further genes annotated to more specific terms (35):
CSN5, DDB_G0267906, DDB_G0268872, DDB_G0269646, DDB_G0270416, DDB_G0271348, DDB_G0271798, DDB_G0274207, DDB_G0274795, DDB_G0274827, DDB_G0274961, DDB_G0275415, DDB_G0277251, DDB_G0279375, DDB_G0282463, DDB_G0284381, DDB_G0284757, DDB_G0285907, DDB_G0288689, DDB_G0292046, DG1039, eIF3s3, eIF3s5, fam63A, fam63B,
psmD14, ubpA, ubpB, uch1, uch2, usp12, usp14, usp39, usp40, yod1

Identifier: GO:0101005
Synonyms: ubiquitinyl hydrolase activity
Parent terms: is a ubiquitin-like protein peptidase activity
Child terms with annotated genes: cysteine-type deubiquitinase activity (31); K63-linked deubiquitinase activity (2); metal-dependent deubiquitinase activity (5); K48-linked deubiquitinase activity (2)
